Organism: Rattus norvegicus
Source: Gene Ontology annotations
Aspect: biological process
Evidence codes: IEA electronic annotation; ISO sequence orthology; ISS sequence or structural similarity

Genes annotated directly (4):
- Sec61a1 (SEC61 translocon subunit alpha 1): involved in, ISS; IEA; ISO
- Arl6ip1 (ARL6 interacting reticulophagy regulator 1): acts upstream of or within, ISO
- Sec61a2 (SEC61 translocon subunit alpha 2): involved in, IEA
- Tram1 (translocation associated membrane protein 1): involved in, ISS; ISO

Further genes annotated to more specific terms (18):
- LOC120099767 (signal recognition particle subunit SRP72-like)
- Metazoa_SRP
- Rn7sl1 (RNA component of signal recognition particle 7SL1)
- Sec61b (SEC61 translocon subunit beta)
- Sec61g (Sec61 translocon subunit gamma)
- Sec63 (SEC63 protein translocation regulator)
- Srp14 (signal recognition particle 14)
- Srp14l1 (signal recognition particle 14 like 1)
- Srp19 (signal recognition particle 19)
- Srp54a (signal recognition particle 54A)
- Srp68 (signal recognition particle 68)
- Srp72 (signal recognition particle 72)
- Srp9 (signal recognition particle 9)
- Srpra (SRP receptor subunit alpha)
- Ssr3 (signal sequence receptor subunit 3)
- Tram1l1 (translocation associated membrane protein 1-like 1)
- Tram2 (translocation associated membrane protein 2)
- Zfand2b (zinc finger AN1-type containing 2B)

GO term: cotranslational protein targeting to membrane
The targeting of proteins to a membrane that occurs during translation. The transport of most secretory proteins, particularly those with more than 100 amino acids, into the endoplasmic reticulum lumen occurs in this manner, as does the import of some proteins into mitochondria.
Identifier: GO:0006613
Synonyms: cotranslational membrane targeting; cotranslational protein membrane targeting; cotranslational protein-membrane targeting
Parent terms: is a protein targeting to membrane
Child terms with annotated genes: SRP-dependent cotranslational protein targeting to membrane (21)
